Organism: Homo sapiens
Source: Harmonizome dataset GeneSigDB Published Gene Signatures
Set type: PubMedID
Association: gene-PubMedID associations by PubMedID of publication reporting gene signature
Measurement: association by data aggregation

Genes (13):
DIO1, DTX4, GALNT7, HMGA2, IGFBP6, MET, PROS1, SDC4, SERPINA1, SLC4A4, TIAM1, TIMP1, UPP1

Gene list: 19658182-Table1b
Study: PMID:19658182
Link: http://genesigdb.org/genesigdb/signaturedetail.jsp?signatureId=19658182-Table1b
